Organism: Caenorhabditis elegans
Source: Gene Ontology annotations
Aspect: molecular function
Evidence codes: IBA biological aspect of ancestor; IMP mutant phenotype; IPI physical interaction

Genes annotated directly (5):
- trak-1 (HAP1 N-terminal domain-containing protein): enables, IBA
- unc-96 (CRE-UNC-96 protein): enables, IPI with unc-98 PMID:16790495
- itr-1 (Inositol 1,4,5-trisphosphate receptor itr-1): enables, IPI with myo-1, nmy-2, unc-54 PMID:12062062
- unc-97 (LIM domain-containing protein unc-97): enables, IPI with unc-98 PMID:12808046
- ttn-1 (Ig-like domain-containing protein;Titin;Titin homolog): enables, IMP PMID:20346955

Further genes annotated to more specific terms (9):
- lgl-1 (Lethal giant larvae homologue 2 domain-containing protein)
- lim-8 (PDZ domain-containing protein)
- mlc-1
- mlc-2
- mlc-4
- par-1 (Serine/threonine-protein kinase par-1)
- rab-10 (Ras-related protein Rab-10)
- rab-3 (Ras-related protein Rab-3)
- tom-1 (Lethal giant larvae homologue 2 domain-containing protein;V-SNARE coiled-coil homology domain-containing protein)

GO term: myosin binding
Binding to a myosin; myosins are any of a superfamily of molecular motor proteins that bind to actin and use the energy of ATP hydrolysis to generate force and movement along actin filaments.
Identifier: GO:0017022
Parent terms: is a cytoskeletal protein binding
Child terms with annotated genes: myosin V binding (2); myosin heavy chain binding (5); myosin II binding (4)
